mmu-miR-704 (microRNA 704)
Mus musculus, RegNetwork

Targets (147):
- Slc8a2 (solute carrier family 8 (sodium/calcium exchanger), member 2)
- Ark2c (arkadia (RNF111) C-terminal like ring finger ubiquitin ligase 2C)
- Tmem198 (transmembrane protein 198)
- Dock3 (dedicator of cyto-kinesis 3)
- Rcl1 (RNA terminal phosphate cyclase-like 1)
- Fam131a (family with sequence similarity 131, member A)
- Nin (ninein)
- Nab1 (Ngfi-A binding protein 1)
- Flna (filamin, alpha)
- Mllt3 (myeloid/lymphoid or mixed-lineage leukemia; translocated to, 3)
- Tbl1xr1 (Tbl1x/y related 1)
- Fgfr2 (fibroblast growth factor receptor 2)
- Pla2g4a (phospholipase A2, group IVA (cytosolic, calcium-dependent))
- Dop1b (DOP1 leucine zipper like protein B)
- Ap3b1 (adaptor-related protein complex 3, beta 1 subunit)
- Hnrnpa0 (heterogeneous nuclear ribonucleoprotein A0)
- Tnp2 (transition protein 2)
- Camkv (CaM kinase-like vesicle-associated)
- Cyp46a1 (cytochrome P450, family 46, subfamily a, polypeptide 1)
- Mpp3 (membrane protein, palmitoylated 3 (MAGUK p55 subfamily member 3))
- Sowahb (sosondowah ankyrin repeat domain family member B)
- Pramel26 (PRAME like 26)
- Gadl1 (glutamate decarboxylase-like 1)
- Clec12b (C-type lectin domain family 12, member B)
- Tcp11 (t-complex protein 11)
- Akap14 (A kinase anchor protein 14)
- Dld (dihydrolipoamide dehydrogenase)
- Pdxdc1 (pyridoxal-dependent decarboxylase domain containing 1)
- Rps6ka5 (ribosomal protein S6 kinase A5)
- Rnf220 (ring finger protein 220)
- Etv5 (ets variant 5)
- Pdcl2 (phosducin-like 2)
- Gal3st4 (galactose-3-O-sulfotransferase 4)
- Neo1 (neogenin)
- Cnga4 (cyclic nucleotide gated channel alpha 4)
- Ophn1 (oligophrenin 1)
- Qtman (queuosine-tRNA mannosyltransferase)
- Siah1a (siah E3 ubiquitin protein ligase 1A)
- Bloc1s5 (biogenesis of lysosomal organelles complex-1, subunit 5, muted)
- Cyp27a1 (cytochrome P450, family 27, subfamily a, polypeptide 1)
- Map3k9 (mitogen-activated protein kinase kinase kinase 9)
- Mir99ahg (Mir99a and Mirlet7c-1 host gene (non-protein coding))
- BC032203
- Samd9l (sterile alpha motif domain containing 9-like)
- Nr3c1 (nuclear receptor subfamily 3, group C, member 1)
- Rnf152 (ring finger protein 152)
- Sptbn1 (spectrin beta, non-erythrocytic 1)
- Atp6v0d1 (ATPase, H+ transporting, lysosomal V0 subunit D1)
- Pde4d (phosphodiesterase 4D, cAMP specific)
- Tspan7 (tetraspanin 7)
- Defb42 (defensin beta 42)
- Fbxw11 (F-box and WD-40 domain protein 11)
- Gjc1 (gap junction protein, gamma 1)
- Fads3 (fatty acid desaturase 3)
- Cemip2 (cell migration inducing hyaluronidase 2)
- Rhbdd1 (rhomboid domain containing 1)
- Alkbh3 (alkB homolog 3, alpha-ketoglutarate-dependent dioxygenase)
- Clca2 (chloride channel accessory 2)
- Prep (prolyl endopeptidase)
- Uspl1 (ubiquitin specific peptidase like 1)
- Psd2 (pleckstrin and Sec7 domain containing 2)
- Plod1 (procollagen-lysine, 2-oxoglutarate 5-dioxygenase 1)
- Ehf (ets homologous factor)
- Wasf1 (WASP family, member 1)
- Crisp2 (cysteine-rich secretory protein 2)
- Dgat2l6 (diacylglycerol O-acyltransferase 2-like 6)
- Pdcl (phosducin-like)
- Mcpt2 (mast cell protease 2)
- Hspa5 (heat shock protein family A (Hsp70) member 5)
- Coxfa4 (cytochrome c oxidase associated subunit FA4)
- Gnb2 (guanine nucleotide binding protein (G protein), beta 2)
- Eef1a2 (eukaryotic translation elongation factor 1 alpha 2)
- Crls1 (cardiolipin synthase 1)
- Scube2 (signal peptide, CUB domain, EGF-like 2)
- Esyt1 (extended synaptotagmin-like protein 1)
- Ttn (titin)
- Rpn2 (ribophorin II)
- 4930579F01Rik (RIKEN cDNA 4930579F01 gene)
- St6galnac6 (ST6 (alpha-N-acetyl-neuraminyl-2,3-beta-galactosyl-1,3)-N-acetylgalactosaminide alpha-2,6-sialyltransferase 6)
- Lrrc49 (leucine rich repeat containing 49)
- Stau2 (staufen double-stranded RNA binding protein 2)
- Pygo2 (pygopus 2)
- Iftap (intraflagellar transport associated protein)
- Ero1b (endoplasmic reticulum oxidoreductase 1 beta)
- Pax3 (paired box 3)
- Zfhx4 (zinc finger homeodomain 4)
- Kpna6 (karyopherin subunit alpha 6)
- Mpc1 (mitochondrial pyruvate carrier 1)
- Klrg1 (killer cell lectin-like receptor subfamily G, member 1)
- Ildr1 (immunoglobulin-like domain containing receptor 1)
- 2700049A03Rik (RIKEN cDNA 2700049A03 gene)
- St8sia1 (ST8 alpha-N-acetyl-neuraminide alpha-2,8-sialyltransferase 1)
- Khdrbs3 (KH domain containing, RNA binding, signal transduction associated 3)
- Srpk2 (serine/arginine-rich protein specific kinase 2)
- Dyrk4 (dual-specificity tyrosine phosphorylation regulated kinase 4)
- Hnrnpk (heterogeneous nuclear ribonucleoprotein K)
- Amer3 (APC membrane recruitment 3)
- Pramel39-ps (PRAME like 39, pseudogene)
- Gpr101 (G protein-coupled receptor 101)
- Idh3b (isocitrate dehydrogenase 3 (NAD+) beta)
- Bhlha9 (basic helix-loop-helix family, member a9)
- Qser1 (glutamine and serine rich 1)
- Lsm10 (U7 snRNP-specific Sm-like protein LSM10)
- Rassf8 (Ras association (RalGDS/AF-6) domain family (N-terminal) member 8)
- S1pr1 (sphingosine-1-phosphate receptor 1)
- 4930550C14Rik (RIKEN cDNA 4930550C14 gene)
- Traf3 (TNF receptor-associated factor 3)
- Med13 (mediator complex subunit 13)
- Adk (adenosine kinase)
- Oas1h (2'-5' oligoadenylate synthetase 1H)
- Sema3a (sema domain, immunoglobulin domain (Ig), short basic domain, secreted, (semaphorin) 3A)
- Arhgap26 (Rho GTPase activating protein 26)
- 2310002L09Rik (RIKEN cDNA 2310002L09 gene)
- Mtmr3 (myotubularin related protein 3)
- Tnrc6b (trinucleotide repeat containing 6b)
- Riox2 (ribosomal oxygenase 2)
- Zic3 (zinc finger protein of the cerebellum 3)
- Apoa4 (apolipoprotein A-IV)
- Pfdn4 (prefoldin 4)
- Gpr45 (G protein-coupled receptor 45)
- Ulk2 (unc-51 like kinase 2)
- Lamp5 (lysosomal-associated membrane protein family, member 5)
- Slitrk6 (SLIT and NTRK-like family, member 6)
- Ppp2r5c (protein phosphatase 2, regulatory subunit B', gamma)
- Neurl1b (neuralized E3 ubiquitin protein ligase 1B)
- Ccng2 (cyclin G2)
- Mxd1 (MAX dimerization protein 1)
- Rras2 (RAS oncogene related 2)
- Pla2g10 (phospholipase A2, group X)
- Neurod4 (neurogenic differentiation 4)
- Pigs (phosphatidylinositol glycan anchor biosynthesis, class S)
- Spmip3 (sperm microtubule inner protein 3)
- Ermp1 (endoplasmic reticulum metallopeptidase 1)
- Hcn1 (hyperpolarization activated cyclic nucleotide gated potassium channel 1)
- Cldn34b2 (claudin 34B2)
- Dcun1d5 (defective in cullin neddylation 1 domain containing 5)
- Tmc5 (transmembrane channel-like gene family 5)
- Ceacam20 (CEA cell adhesion molecule 20)
- Slc6a14 (solute carrier family 6 (neurotransmitter transporter), member 14)
- Grin2b (glutamate receptor, ionotropic, NMDA2B (epsilon 2))
- Eif4a2 (eukaryotic translation initiation factor 4A2)
- Cldn34b3 (claudin 34B3)
- Dcaf1 (DDB1 and CUL4 associated factor 1)
- Sbno1 (strawberry notch 1)
- Rasgef1c (RasGEF domain family, member 1C)
- Yeats4 (YEATS domain containing 4)
- Tial1 (Tia1 cytotoxic granule-associated RNA binding protein-like 1)
